GO0060011 sertoli cell proliferation
Homo sapiens, miEAA, miRWalk GO mature

microRNAs (19):
- hsa-miR-192-5p
- hsa-miR-133b
- hsa-miR-204-5p
- hsa-miR-195-5p
- hsa-miR-365a-3p
- hsa-miR-10a-5p
- hsa-miR-630
- hsa-miR-1296-5p
- hsa-miR-203a-3p
- hsa-miR-504-5p
- hsa-miR-24-3p
- hsa-miR-122-5p
- hsa-miR-30a-5p
- hsa-miR-16-5p
- hsa-miR-214-3p
- hsa-miR-148b-3p
- hsa-miR-1-3p
- hsa-miR-296-5p
- hsa-miR-186-5p
